Organism: Mus musculus
Source: Mouse Genome Informatics, Mammalian Phenotype annotations of single-gene genotypes

Genes whose perturbation gives this phenotype (9):
- Nckap1l (NCK associated protein 1 like): Nckap1l<m1Iri>/Nckap1l<m1Iri> PMID:19015308
- Sgpl1 (sphingosine phosphate lyase 1): Sgpl1<tm1(SGPL1)Lex>/Sgpl1<tm1(SGPL1)Lex> PMID:19119317
- Pcsk5 (proprotein convertase subtilisin/kexin type 5): Pcsk5<vcc>/Pcsk5<vcc> PMID:18519639
- Hivep2 (human immunodeficiency virus type I enhancer binding protein 2): Hivep2<tm1Sis>/Hivep2<tm1Sis> PMID:11668343
- Ctsl (cathepsin L): Ctsl<nkt>/Ctsl<nkt> PMID:15905545
- Prkdc (protein kinase, DNA activated, catalytic polypeptide): Prkdc<scid>/Prkdc<scid> PMID:7995938
- Runx1 (runt related transcription factor 1): Runx1<tm1Yg>/Runx1<tm1Yg> PMID:17626615
- Ikzf1 (IKAROS family zinc finger 1): Ikzf1<tm1Kge>/Ikzf1<+> PMID:7585946
- Pax3 (paired box 3): Pax3<tm1(FOXO1A)Gcg>/Pax3<+> PMID:12242297

Further genes annotated to more specific terms (67):
- Ltbr (lymphotoxin B receptor)
- Rag2 (recombination activating gene 2)
- Fads2 (fatty acid desaturase 2)
- Cd247 (CD247 antigen)
- Rassf5 (Ras association (RalGDS/AF-6) domain family member 5)
- Zfp36 (zinc finger protein 36)
- Tcra (T cell receptor alpha chain)
- Ttc7 (tetratricopeptide repeat domain 7)
- t (t-complex)
- Il2rg (interleukin 2 receptor, gamma chain)
- Pip (prolactin induced protein)
- Trex1 (three prime repair exonuclease 1)
- Cacybp (calcyclin binding protein)
- Lta (lymphotoxin A)
- Jag2 (jagged 2)
- Ccr7 (C-C motif chemokine receptor 7)
- Gnas (GNAS complex locus)
- Zmpste24 (zinc metallopeptidase, STE24)
- Itpkb (inositol 1,4,5-trisphosphate 3-kinase B)
- Bcl11b (B cell leukemia/lymphoma 11B)
- Rfx5 (regulatory factor X, 5 (influences HLA class II expression))
- Lrfn2 (leucine rich repeat and fibronectin type III domain containing 2)
- Atg5 (autophagy related 5)
- Atcay (ATCAY kinesin light chain interacting caytaxin)
- Asl (argininosuccinate lyase)
- Foxn1 (forkhead box N1)
- Map3k14 (mitogen-activated protein kinase kinase kinase 14)
- Relb (Relb proto-oncogene, NFKB subunit)
- Bmi1 (Bmi1 proto-oncogene, polycomb ring finger)
- Nfkb2 (nuclear factor of kappa light polypeptide gene enhancer in B cells 2, p49/p100)
- Ccl21a (C-C motif chemokine ligand 21 (serine))
- Alpl (alkaline phosphatase, liver/bone/kidney)
- Fas (Fas cell surface death receptor)
- Ryr2 (ryanodine receptor 2, cardiac)
- Ets1 (Ets proto-oncogene 1, transcription factor)
- Coxfa4l3 (cytochrome c oxidase associated subunit FA4L3)
- Rrm2b (ribonucleotide reductase M2 B (TP53 inducible))
- Pole4 (polymerase (DNA-directed), epsilon 4 (p12 subunit))
- Dclre1c (DNA cross-link repair 1C)
- Cux1 (cut-like homeobox 1)
- Cdk6 (cyclin dependent kinase 6)
- Hr (Hr, lysine demethylase and nuclear receptor corepressor)
- Socs1 (suppressor of cytokine signaling 1)
- Csf1 (colony stimulating factor 1 (macrophage))
- Lrrc8a (leucine rich repeat containing 8A VRAC subunit A)
- Jak3 (Janus kinase 3)
- Abl1 (Abl proto-oncogene 1, non-receptor tyrosine kinase)
- Spta1 (spectrin alpha, erythrocytic 1)
- Foxp3 (forkhead box P3)
- Tespa1 (thymocyte expressed, positive selection associated 1)
- Tnfsf11 (tumor necrosis factor (ligand) superfamily, member 11)
- Ncaph2 (non-SMC condensin II complex, subunit H2)
- Recql4 (RecQ protein-like 4)
- Arid5b (AT-rich interaction domain 5B)
- Abcc4 (ATP-binding cassette, sub-family C member 4)
- Themis (thymocyte selection associated)
- Rps27l (ribosomal protein S27-like)
- Atm (ataxia telangiectasia mutated)
- Prss16 (serine protease 16 (thymus))
- Twist2 (twist basic helix-loop-helix transcription factor 2)
- Tcf7 (transcription factor 7, T cell specific)
- Aire (autoimmune regulator)
- Cacnb4 (calcium channel, voltage-dependent, beta 4 subunit)
- Abcc10 (ATP-binding cassette, sub-family C member 10)
- Dnajc11 (DnaJ heat shock protein family (Hsp40) member C11)
- Wwox (WW domain-containing oxidoreductase)
- Lama2 (laminin, alpha 2)

Phenotype: abnormal thymus lobule morphology
any structural anomaly of the basic structural unit of the thymus
Identifier: MP:0002367
Parent terms: is a abnormal thymus morphology
Child terms with annotated genes: abnormal thymus cortex morphology (54); abnormal thymus medulla morphology (34); abnormal thymus corticomedullary boundary morphology (16)
